Organism: Homo sapiens
Source: Harmonizome dataset Sanger Dependency Map Cancer Cell Line Proteomics
Set type: cell line
Association: gene-cell line associations by differential expression of genes across cell lines
Measurement: protein expression by mass spectrometry

Higher abundance (99):
- ABCD3 (ATP binding cassette subfamily D member 3)
- ALDH18A1 (aldehyde dehydrogenase 18 family member A1)
- ALG11 (ALG11 alpha-1,2-mannosyltransferase)
- ALG5 (ALG5 dolichyl-phosphate beta-glucosyltransferase)
- ATAD1 (ATPase family AAA domain containing 1)
- BNIP1 (BCL2 interacting protein 1)
- CAAP1 (caspase activity and apoptosis inhibitor 1)
- CD47 (CD47 molecule)
- CHCHD6 (coiled-coil-helix-coiled-coil-helix domain containing 6)
- CHD6 (chromodomain helicase DNA binding protein 6)
- CLPB (ClpB family mitochondrial disaggregase)
- CMC2 (C-X9-C motif containing 2)
- COL12A1 (collagen type XII alpha 1 chain)
- COL18A1 (collagen type XVIII alpha 1 chain)
- CPT1A (carnitine palmitoyltransferase 1A)
- CYB5A (cytochrome b5 type A)
- CYC1 (cytochrome c1)
- DAD1 (defender against cell death 1)
- DARS2 (aspartyl-tRNA synthetase 2, mitochondrial)
- DHCR7 (7-dehydrocholesterol reductase)
- DNAJB12 (DnaJ heat shock protein family (Hsp40) member B12)
- DNAJC11 (DnaJ heat shock protein family (Hsp40) member C11)
- DYNLL1 (dynein light chain LC8-type 1)
- ENGASE (endo-beta-N-acetylglucosaminidase)
- FAF2 (Fas associated factor family member 2)
- FAM169A (family with sequence similarity 169 member A)
- FASTKD5 (FASTK mitochondrial RNA regulator 5)
- FH (fumarate hydratase)
- GFM1 (G elongation factor mitochondrial 1)
- GRPEL2 (GrpE like 2, mitochondrial)
- HACL2 (2-hydroxyacyl-CoA lyase 2)
- HCCS (holocytochrome c synthase)
- HIGD2A (HIG1 hypoxia inducible domain family member 2A)
- IGSF3 (immunoglobulin superfamily member 3)
- IMMT (inner membrane mitochondrial protein)
- KRT9 (keratin 9)
- LMAN1 (lectin, mannose binding 1)
- LOC105373349 (uncharacterized LOC105373349)
- MCU (mitochondrial calcium uniporter)
- MED22 (mediator complex subunit 22)
- MFGE8 (milk fat globule EGF and factor V/VIII domain containing)
- MOSPD2 (motile sperm domain containing 2)
- MPI (mannose phosphate isomerase)
- MRPL1 (mitochondrial ribosomal protein L1)
- MRPL12 (mitochondrial ribosomal protein L12)
- MRPS24 (mitochondrial ribosomal protein S24)
- MRPS31 (mitochondrial ribosomal protein S31)
- MRPS6 (mitochondrial ribosomal protein S6)
- MTX1 (metaxin 1)
- NAP1L5 (nucleosome assembly protein 1 like 5)
- NOP9 (NOP9 nucleolar protein)
- NUCLEOLINP2 (nucleolin pseudogene 2)
- OXA1L (OXA1L mitochondrial inner membrane insertase)
- PCK2 (phosphoenolpyruvate carboxykinase 2, mitochondrial)
- PDE1C (phosphodiesterase 1C)
- PEX13 (peroxisomal biogenesis factor 13)
- PGAM5 (PGAM family member 5, mitochondrial serine/threonine protein phosphatase)
- PIN4 (peptidylprolyl cis/trans isomerase, NIMA-interacting 4)
- PLAA (phospholipase A2 activating protein)
- PTCD3 (pentatricopeptide repeat domain 3)
- PTGR3 (prostaglandin reductase 3)
- RAB5A (RAB5A, member RAS oncogene family)
- RDH13 (retinol dehydrogenase 13)
- RDH14 (retinol dehydrogenase 14)
- RWDD1 (RWD domain containing 1)
- SAMM50 (SAMM50 sorting and assembly machinery component)
- SCD5 (stearoyl-CoA desaturase 5)
- SCFD1 (sec1 family domain containing 1)
- SFXN1 (sideroflexin 1)
- SLC25A10 (solute carrier family 25 member 10)
- SLC25A11 (solute carrier family 25 member 11)
- SLC25A6 (solute carrier family 25 member 6)
- SLC26A2 (solute carrier family 26 member 2)
- SLC35E1 (solute carrier family 35 member E1)
- SPRYD4 (SPRY domain containing 4)
- STT3A (STT3 oligosaccharyltransferase complex catalytic subunit A)
- STX5 (syntaxin 5)
- SUCLA2 (succinate-CoA ligase ADP-forming subunit beta)
- SUCLG1 (succinate-CoA ligase GDP/ADP-forming subunit alpha)
- SUDS3 (SIN3A corepressor complex component SDS3)
- SUMF1 (sulfatase modifying factor 1)
- TAMM41 (TAM41 mitochondrial translocator assembly and maintenance homolog)
- TFB2M (transcription factor B2, mitochondrial)
- TIMM21 (translocase of inner mitochondrial membrane 21)
- TIMM50 (translocase of inner mitochondrial membrane 50)
- TIMMDC1 (translocase of inner mitochondrial membrane domain containing 1)
- TM9SF3 (transmembrane 9 superfamily member 3)
- TMEM126A (transmembrane protein 126A)
- TMEM205 (transmembrane protein 205)
- TMEM223 (transmembrane protein 223)
- TMX2 (thioredoxin related transmembrane protein 2)
- TMX3 (thioredoxin related transmembrane protein 3)
- TOMM20 (translocase of outer mitochondrial membrane 20)
- TYW1 (tRNA-yW synthesizing protein 1 homolog)
- UBN1 (ubinuclein 1)
- VDAC2 (voltage dependent anion channel 2)
- VWA8 (von Willebrand factor A domain containing 8)
- WARS2 (tryptophanyl tRNA synthetase 2, mitochondrial)
- ZNF229 (zinc finger protein 229)

Lower abundance (100):
- ACOT1 (acyl-CoA thioesterase 1)
- ALG13 (ALG13 UDP-N-acetylglucosaminyltransferase subunit)
- ANKFY1 (ankyrin repeat and FYVE domain containing 1)
- ANKZF1 (ankyrin repeat and zinc finger peptidyl tRNA hydrolase 1)
- AUH (AU RNA binding methylglutaconyl-CoA hydratase)
- BRCA2 (BRCA2 DNA repair associated)
- BRD7 (bromodomain containing 7)
- BTAF1 (B-TFIID TATA-box binding protein associated factor 1)
- CATSPER3 (cation channel sperm associated 3)
- CBFB (core-binding factor subunit beta)
- CBR1 (carbonyl reductase 1)
- CBR3 (carbonyl reductase 3)
- CDK2AP1 (cyclin dependent kinase 2 associated protein 1)
- CHLSN (cholesin)
- CHUK (component of inhibitor of nuclear factor kappa B kinase complex)
- CLCN7 (Cl-/H+ antiporter 7)
- CSTF2 (cleavage stimulation factor subunit 2)
- CTSV (cathepsin V)
- CYGB (cytoglobin)
- DBR1 (debranching RNA lariats 1)
- DGKZ (diacylglycerol kinase zeta)
- DNAJC21 (DnaJ heat shock protein family (Hsp40) member C21)
- DNAJC8 (DnaJ heat shock protein family (Hsp40) member C8)
- DNTTIP1 (deoxynucleotidyltransferase terminal interacting protein 1)
- ERVK-5 (endogenous retrovirus group K member 5)
- EVC2 (EvC ciliary complex subunit 2)
- FIBP (FGF1 intracellular binding protein)
- GBE1 (1,4-alpha-glucan branching enzyme 1)
- GEMIN7 (gem nuclear organelle associated protein 7)
- GRHL2 (grainyhead like transcription factor 2)
- GSTZ1 (glutathione S-transferase zeta 1)
- HERC2 (HECT and RLD domain containing E3 ubiquitin protein ligase 2)
- HIPK2 (homeodomain interacting protein kinase 2)
- HNRNPD (heterogeneous nuclear ribonucleoprotein D)
- HNRNPH2 (heterogeneous nuclear ribonucleoprotein H2)
- HNRNPK (heterogeneous nuclear ribonucleoprotein K)
- HNRNPLL (heterogeneous nuclear ribonucleoprotein L like)
- HPRT1 (hypoxanthine phosphoribosyltransferase 1)
- HSPA14 (heat shock protein family A (Hsp70) member 14)
- ID1 (inhibitor of DNA binding 1)
- ILKAP (ILK associated serine/threonine phosphatase)
- KIF20A (kinesin family member 20A)
- LOC102723897 (WASH complex subunit 1 pseudogene)
- LRRC8E (leucine rich repeat containing 8 VRAC subunit E)
- MAD2L2 (mitotic arrest deficient 2 like 2)
- MAGEB2 (MAGE family member B2)
- MAN1B1 (mannosidase alpha class 1B member 1)
- MED4 (mediator complex subunit 4)
- METAP2 (methionyl aminopeptidase 2)
- MFSD6 (major facilitator superfamily domain containing 6)
- MMP14 (matrix metallopeptidase 14)
- MPG (N-methylpurine DNA glycosylase)
- MPZL1 (myelin protein zero like 1)
- MRI1 (methylthioribose-1-phosphate isomerase 1)
- MTA1 (metastasis associated 1)
- MUC5B (mucin 5B, oligomeric mucus/gel-forming)
- NEGR1 (neuronal growth regulator 1)
- NEK9 (NIMA related kinase 9)
- NIT1 (nitrilase 1)
- NRP2 (neuropilin 2)
- NUBP2 (NUBP iron-sulfur cluster assembly factor 2, cytosolic)
- OTUD4 (OTU deubiquitinase 4)
- PAAF1 (proteasomal ATPase associated factor 1)
- PAFAH1B1 (platelet activating factor acetylhydrolase 1b regulatory subunit 1)
- PCMT1 (protein-L-isoaspartate (D-aspartate) O-methyltransferase)
- PHF10 (PHD finger protein 10)
- POLR3A (RNA polymerase III subunit A)
- PPP4R2 (protein phosphatase 4 regulatory subunit 2)
- PRDM10 (PR/SET domain 10)
- RAB11FIP5 (RAB11 family interacting protein 5)
- RANBP9 (RAN binding protein 9)
- RANGAP1 (Ran GTPase activating protein 1)
- RBM25 (RNA binding motif protein 25)
- RNF114 (ring finger protein 114)
- RNF20 (ring finger protein 20)
- SATB2 (SATB homeobox 2)
- SCARA5 (scavenger receptor class A member 5)
- SOX6 (SRY-box transcription factor 6)
- SPC24 (SPC24 component of NDC80 kinetochore complex)
- SRP9 (signal recognition particle 9)
- STAT6 (signal transducer and activator of transcription 6)
- STRN4 (striatin 4)
- SV2A (synaptic vesicle glycoprotein 2A)
- SYNCRIP (synaptotagmin binding cytoplasmic RNA interacting protein)
- TAF15 (TATA-box binding protein associated factor 15)
- TFAP2C (transcription factor AP-2 gamma)
- TLE3 (TLE family member 3, transcriptional corepressor)
- TPP2 (tripeptidyl peptidase 2)
- TRIM21 (tripartite motif containing 21)
- TRIM24 (tripartite motif containing 24)
- UBFD1 (ubiquitin family domain containing 1)
- UPF2 (UPF2 regulator of nonsense mediated mRNA decay)
- USF1 (upstream transcription factor 1)
- USP48 (ubiquitin specific peptidase 48)
- VCPIP1 (valosin containing protein interacting protein 1)
- VPS13C (vacuolar protein sorting 13 homolog C)
- VPS33A (VPS33A core subunit of CORVET and HOPS complexes)
- WDR81 (WD repeat domain 81)
- ZNF622 (zinc finger protein 622)
- ZNF706 (zinc finger protein 706)

Set: JHOS-4
cell line derived from Ovarian Carcinoma Tumour (Cell Model Passports, SIDM00303)
Link: https://cellmodelpassports.sanger.ac.uk/passports/SIDM00303
